MP_ABNORMAL_LYMPH_NODE_SIZE
Mus musculus, MSigDB 2026.2.Mm, Mammalian Phenotype Ontology

deviation from the normal lymph node size

Exact source: MP:0000701

Members (542):
1700025G04Rik, 1700034E13Rik, 6430548M08Rik, Aass, Abca5, Abcb9, Abce1, Abhd17c, Ablim3, Acoxl, Acvr1b, Adamtsl3, Adck1, Adnp2, Afdn, Afg2b, Akap13, Alad, Alg6, Alkbh1, Aloxe3, Amelx, Ampd1, Amtn, Angpt2,
Angptl3, Ank1, Ankrd49, Ano2, Ano6, Ap4e1, Ap5m1, Arfip1, Arhgap10, Arhgap45, Arhgef6, Armcx1, Arrdc4, Art1, Asah1, Aspscr1, Atl3, Atm, Atp1a1, Atp2c2, Atp6v1b2, B3gnt5, B4galt5, Bcl2, Bcl3,
Bend4, Bhlhe40, Birc3, Brap, Bst2, Btbd2, Btc, Btf3, Btnl4, C1qtnf1, C9orf72, Cacna1g, Cacnb4, Cadps2, Calu, Cand1, Card11, Carmil3, Cars1, Cbl, Ccdc18, Ccdc88b, Ccnb1ip1, Ccr7, Ccrl2,
Cd200, Cd247, Cd3g, Cd40lg, Cdca7l, Cdkn1a, Cdkn2b, Cdkn2c, Cebpb, Cebpe, Cecr2, Cep85l, Ces1c, Chchd7, Chd2, Chd8, Chst2, Chst3, Chsy1, Chuk, Cish, Clasp1, Clcnkb, Clec4a2, Clptm1,
Cndp2, Cngb3, Cntn5, Cobll1, Col26a1, Col6a3, Col9a3, Coro1a, Cox19, Cpq, Cpvl, Cpxm1, Crat, Crlf2, Csmd3, Ctla4, Ctnnb1, Ctps1, Ctsl, Cxcl1, Cxcr2, Cyld, Cyp27b1, Cyp2d22, Cytip,
D630045J12Rik, Dach2, Dcaf5, Dclre1c, Ddost, Ddx46, Def6, Dennd1b, Dip2c, Dipk2b, Disp3, Dnai2, Dock2, Drgx, Dsp, Duox2, Dusp16, Dync1li1, Ebf1, Edc3, Eef1a2, Eif2d, Epha2, Eppin, Erlec1,
Erlin1, Esr2, Esrp2, Eya2, Fabp2, Fam161b, Fam221a, Fam227b, Fas, Fasl, Fat3, Fbxo25, Fbxw10, Fbxw20, Fcgr2b, Fgf20, Fgf3, Fkbp11, Fkbp4, Flt3, Flt3l, Fmo3, Foxc2, Foxn1, Foxo3,
Foxp3, Foxr1, Fpr2, Fsd2, Fubp1, Fzd9, G6pd2, Galnt1, Gapvd1, Gcnt1, Ggh, Gimap5, Gls2, Glyr1, Gm10851, Gm4922, Gmppa, Gnl2, Gnptab, Golph3, Golt1b, Gp2, Gpatch3, Gpc1, Gpcpd1,
Gpr155, Gramd2a, Gsdma3, Gsdmc, Gt(ROSA)26Sor, Gtpbp2, Guca2a, H2-Aa, Heph, Hgsnat, Hk3, Hmbox1, Hmox1, Hook1, Hook2, Hoxc13, Hprt1, Hsf2bp, Icos, Ifi44, Ighm, Iglon5, Ikzf1, Il15, Il15ra,
Il2, Il2ra, Il2rb, Il2rg, Il34, Il6st, Il7, Il7r, Impact, Inmt, Inpp5d, Ipo7, Iqcm, Irf2, Irf3, Irf4, Irf8, Ism1, Itgal, Itgb2, Jak3, Jun, Kat8, Katnal1, Katnal2,
Kcnab2, Kcnh8, Kcnmb4, Kmt2e, Krt27, Krt28, Krt34, Kyat3, Lat, Lbr, Lcp2, Lgals9, Limk1, Lmod3, Lpin2, Lrrc30, Lrrc56, Lrrtm2, Lsm8, Luc7l, Lyn, Macroh2a2, Man2b2, Map3k14, Mark2,
Mbd2, Mboat2, Mcl1, Mcm4, Me1, Mefv, Metrn, Mfap4, Mfsd1, Mgat2, Mgl2, Mgrn1, Mical2, Mink1, Mir146, Mllt10, Mmachc, Mmp2, Morc4, Mpp1, Mrpl12, Ms4a12, Msmb, Msto1, Mtap,
Mtmr11, Muc2, Myc, Naa10, Naa25, Naa38, Nat8f2, Ncf1, Nckap1l, Nedd9, Nek2, Nfatc2, Nfatc3, Nfe2l2, Nfkb1, Nfkb2, Nfkbiz, Nhlh1, Nhsl2, Nlk, Nlrp3, Nmnat2, Nnat, Nod2, Nol3,
Nos3, Nox4, Npas2, Nt5c3, Nucks1, Nup155, Obox7, Or1e32, Or9g4, Osbp, Pabir2, Padi4, Paip1, Pak5, Pan3, Parva, Paxx, Pcdha2, Pcdhb13, Pck2, Pcsk9, Pdcd1lg2, Pdcd6ip, Pdgfra, Pdia6,
Pdk2, Pdlim7, Pebp1, Peli1, Pepd, Pgbd1, Phactr1, Phf20l1, Phrf1, Pik3c2a, Pik3cd, Pkp3, Pla2g5, Plcb1, Plcd1, Pld4, Plekha5, Plg, Plppr5, Pmm2, Pole2, Polr1b, Polr3a, Polrmt, Ppfibp2,
Ppl, Ppp2r2d, Ppp2r5a, Ppp2r5c, Ppp4r3b, Pramel1, Prkcd, Prkch, Prkdc, Prl7d1, Proser2, Prss47, Pstpip2, Pten, Ptgis, Ptp4a2, Ptpn2, Ptpn22, Ptprc, Ptprcap, Ptprz1, Pvrig, Rab11fip2, Rac1, Rag2,
Rasgrp1, Rassf5, Rbm10, Rbm22, Rc3h1, Rel, Reln, Rgl1, Rhag, Rlim, Rnase11, Rnase12, Rnf135, Rnf208, Rnf223, Rnf34, Rnpepl1, Rpl12, Rsad1, Sall3, Satb1, Satb2, Scarb2, Sec24b, Sell,
Serac1, Serpine1, Sfmbt2, Sgpl1, Sh2b3, Sh3bp2, Shld1, Sit1, Skic8, Skida1, Slc10a5, Slc17a8, Slc22a7, Slc29a3, Slc2a5, Slc35c1, Slc38a7, Slc52a2, Slc6a6, Slc9b1, Slitrk5, Smad3, Smcr8, Smim23, Snord50a,
Snord50b, Sox14, Sox21, Spata31f3, Spop, Spred1, Spred2, Spred3, Spta1, Stag1, Stat1, Stim1, Stoml1, Sufu, Sugp1, Sult1a1, Sun5, Syngr1, Tagap1, Tank, Tbxa2r, Tcaf2, Tceal3, Tdp1, Tedc1,
Tekt1, Tgfb1, Tgfb3, Thnsl2, Thoc6, Thtpa, Tincr, Tk1, Tle4, Tm9sf2, Tmem116, Tmem209, Tmem237, Tmem74, Tnf, Tnfaip3, Tnfrsf11b, Tnfrsf13b, Tnfsf12, Tnfsf13b, Tnfsf15, Tnip1, Tnk2, Tns2, Tomm6,
Tpp2, Tppp3, Traf3ip2, Traf7, Trak2, Trat1, Trex1, Trim21, Trim33, Trim58, Trp53inp2, Trp63, Tsc22d2, Ube4a, Ubtf, Ulk3, Unc80, Ung, Vamp4, Vps13b, Wdfy3, Wdr62, Xrcc5, Xrcc6, Ywhaz,
Yy2, Zap70, Zbtb42, Zbtb46, Zc3h12a, Zc3h12b, Zc3h12c, Zcwpw1, Zeb1, Zfand6, Zfp14, Zfp354a, Zfp36, Zfp503, Zfp91, Zkscan7, Znhit6
